# Coch

Organism: Mus musculus
Source: miEAA, miRTarBase mature

microRNAs (2):
mmu-miR-3105-3p, mmu-miR-335-3p
